Organism: Homo sapiens
Source: singleCellBase
Tissue: Blood

Markers, PMID 29921301 (3):
- APOE (apolipoprotein E)
- EPCAM (epithelial cell adhesion molecule)
- CD226-

Markers, PMID 33294861 (4):
MARCO, MSR1, CD68, SPP1

Markers, PMID 33294861 (6):
CYP27A1, LIPA, MMP9, APOE, TREM2, APOC1

Cell type: Epithelial cells, Blood
Papers: dropEst:pipeline for accurate estimation of molecular counts in droplet-based single-cell RNA-seq experiments | Osteopontin Links Myeloid Activation and Disease Progression in Systemic Sclerosis
